Gene list: GNG8
Species: Homo sapiens
Database: Harmonizome dataset Pathway Commons Protein-Protein Interactions
Description: guanine nucleotide binding protein (G protein), gamma 8.  (NCBI Entrez Gene Database, 94235)
Link: http://www.ncbi.nlm.nih.gov/gene/94235
Set type: interacting protein
Association: protein-protein associations from low-throughput or high-throughput protein-protein interaction data
Measurement: association by data aggregation

Genes (196):
WNT8A, SNAP29, CD80, VAMP1, WNT2B, VAMP3, PIK3CD, GNG5, GCG, BAIAP2, MYO18A, FGFR1, FGFR4, ZMYM2, CACNA1E, PLCB2, WNT6, FGF20, RGR, RAP1GAP, FGF4, VAMP2, WNT2, GRK4, ADCY5,
FZD5, FGF1, FGF19, KL, CEP43, FZD7, FGF7, AKT3, WNT7B, STX3, NME2, GNB2, CACNA1A, FGFR1OP2, CXCR5, KCNJ5, GNG11, GRK6, ITPR2, WNT8B, CACNA1D, IGHG4, FGF5, OPN5, AKT2,
OPN1SW, GNG13, PLCG1, LAT, CNTRL, WNT9B, KCNJ6, WNT5B, GRK2, GNG7, ABI1, IGLC6, FZD6, WNT3A, PLCB3, GRAP2, PIK3CA, FCGR3A, CACNA2D2, GNGT2, LAT2, IGKV4-1, FGF18, SNAP23, FYN,
FGF6, IGLC3, VAV1, IGHG2, PTK2B, GNG12, CACNA1B, FZD1, SYK, AKT1, BRK1, GNGT1, IGHG1, GNB4, FGF2, FCGR1A, WNT1, NCKAP1, KCNJ3, WNT4, CACNA1G, FGFR3, TXK, WNT16, FGF23,
CD247, PLCB1, GARNL3, GRB2, FGF17, PDPK1, FGF9, GNB3, ABI2, ADRA2C, RHO, CD86, WASF2, GRK5, WNT7A, ADRA2A, VAV2, SHC1, ITK, GCGR, GRK1, FGF8, VAV3, CYFIP2, KLB,
FZD10, IGLC2, FZD9, WNT9A, PLCB4, ITPR1, GPSM2, GRK7, FZD8, WNT10B, IGKV1-5, PDC, GNG10, CD28, FGF22, BCR, ADCY6, FZD3, CUX1, GAB2, IGLC1, GNG4, WNT11, WNT10A, BTK,
WASF1, LRP5, IGKC, GNG2, PLCG2, CD3G, FCGR2A, GRK3, SNAP25, GNB1, RAC1, FZD4, CACNA1C, FGFR2, GPSM1, RRH, VAMP8, LCP2, FZD2, TRIM24, IGHG3, FGF3, FGF10, RHOA, OPN3,
WNT5A, OPN1LW, OPN1MW, LRP6, CACNB3, CPSF6, GNG3, WNT3, SOS1, PIK3CB, FGF16, GAB1, CACNB2, TEC, KCNJ9, ADCY2, PIK3CG, WASF3, LRRFIP1, LCK, ITPR3
